DG(18:2n6/0:0/22:6n3)
Homo sapiens, Harmonizome dataset HMDB Metabolites of Enzymes

Link: http://www.hmdb.ca/metabolites/HMDB56295
Set type: metabolite
Association: protein-metabolite associations by manual literature curation
Measurement: association by literature curation

Genes (108):
- AGK (acylglycerol kinase)
- AKAP13 (A-kinase anchoring protein 13)
- ARAF (A-Raf proto-oncogene, serine/threonine kinase)
- ARHGAP29 (Rho GTPase activating protein 29)
- ARHGAP45 (Rho GTPase activating protein 45)
- ARHGEF2 (Rho/Rac guanine nucleotide exchange factor 2)
- ARHGEF28 (Rho guanine nucleotide exchange factor 28)
- AWAT1 (acyl-CoA wax alcohol acyltransferase 1)
- AWAT2 (acyl-CoA wax alcohol acyltransferase 2)
- BRAF (B-Raf proto-oncogene, serine/threonine kinase)
- CDC42BPA (CDC42 binding protein kinase alpha)
- CDC42BPB (CDC42 binding protein kinase beta)
- CDC42BPG (CDC42 binding protein kinase gamma)
- CDIPT (CDP-diacylglycerol--inositol 3-phosphatidyltransferase)
- CDS1 (CDP-diacylglycerol synthase 1)
- CDS2 (CDP-diacylglycerol synthase 2)
- CEL (carboxyl ester lipase)
- CHPT1 (choline phosphotransferase 1)
- CIT (citron rho-interacting serine/threonine kinase)
- DAGLA (diacylglycerol lipase alpha)
- DAGLB (diacylglycerol lipase beta)
- DEF8 (differentially expressed in FDCP 8 homolog)
- DGAT1 (diacylglycerol O-acyltransferase 1)
- DGAT2 (diacylglycerol O-acyltransferase 2)
- DGAT2L6 (diacylglycerol O-acyltransferase 2 like 6)
- DGKA (diacylglycerol kinase alpha)
- DGKB (diacylglycerol kinase beta)
- DGKD (diacylglycerol kinase delta)
- DGKE (diacylglycerol kinase epsilon)
- DGKG (diacylglycerol kinase gamma)
- DGKH (diacylglycerol kinase eta)
- DGKI (diacylglycerol kinase iota)
- DGKK (diacylglycerol kinase kappa)
- DGKQ (diacylglycerol kinase theta)
- GAL3ST1 (galactose-3-O-sulfotransferase 1)
- GMIP (GEM interacting protein)
- KSR1 (kinase suppressor of ras 1)
- KSR2 (kinase suppressor of ras 2)
- LIPC (lipase C, hepatic type)
- LIPE (lipase E, hormone sensitive type)
- LIPF (lipase F, gastric type)
- LIPG (lipase G, endothelial type)
- LPL (lipoprotein lipase)
- MOGAT1 (monoacylglycerol O-acyltransferase 1)
- MOGAT2 (monoacylglycerol O-acyltransferase 2)
- MOGAT3 (monoacylglycerol O-acyltransferase 3)
- MYO9B (myosin IXB)
- PCYT1A (phosphate cytidylyltransferase 1A, choline)
- PGS1 (phosphatidylglycerophosphate synthase 1)
- PITPNM1 (phosphatidylinositol transfer protein membrane associated 1)
- PLCB1 (phospholipase C beta 1)
- PLCB2 (phospholipase C beta 2)
- PLCB3 (phospholipase C beta 3)
- PLCB4 (phospholipase C beta 4)
- PLCD1 (phospholipase C delta 1)
- PLCD3 (phospholipase C delta 3)
- PLCD4 (phospholipase C delta 4)
- PLCE1 (phospholipase C epsilon 1)
- PLCG1 (phospholipase C gamma 1)
- PLCG2 (phospholipase C gamma 2)
- PLCH1 (phospholipase C eta 1)
- PLCH2 (phospholipase C eta 2)
- PLCZ1 (phospholipase C zeta 1)
- PLEKHM1 (pleckstrin homology and RUN domain containing M1)
- PLEKHM3 (pleckstrin homology domain containing M3)
- PLPP1 (phospholipid phosphatase 1)
- PLPP2 (phospholipid phosphatase 2)
- PLPP3 (phospholipid phosphatase 3)
- PNLIP (pancreatic lipase)
- PNLIPRP1 (pancreatic lipase related protein 1)
- PNLIPRP2 (pancreatic lipase related protein 2 (gene/pseudogene))
- PNLIPRP3 (pancreatic lipase related protein 3)
- PNPLA2 (patatin like domain 2, triacylglycerol lipase)
- PNPLA3 (patatin like domain 3, 1-acylglycerol-3-phosphate O-acyltransferase)
- PNPLA4 (patatin like domain 4, phospholipase and triacylglycerol lipase)
- PRKCA (protein kinase C alpha)
- PRKCB (protein kinase C beta)
- PRKCD (protein kinase C delta)
- PRKCE (protein kinase C epsilon)
- PRKCG (protein kinase C gamma)
- PRKCH (protein kinase C eta)
- PRKCI (protein kinase C iota)
- PRKCQ (protein kinase C theta)
- PRKCZ (protein kinase C zeta)
- PRKD1 (protein kinase D1)
- PRKD2 (protein kinase D2)
- PRKD3 (protein kinase D3)
- RAF1 (Raf-1 proto-oncogene, serine/threonine kinase)
- RAPGEF2 (Rap guanine nucleotide exchange factor 2)
- RASGRP1 (RAS guanyl releasing protein 1)
- RASGRP2 (RAS guanyl releasing protein 2)
- RASGRP4 (RAS guanyl releasing protein 4)
- RASSF1 (Ras association domain family member 1)
- ROCK1 (Rho associated coiled-coil containing protein kinase 1)
- ROCK2 (Rho associated coiled-coil containing protein kinase 2)
- SGMS1 (sphingomyelin synthase 1)
- SGMS2 (sphingomyelin synthase 2)
- SLC27A1 (solute carrier family 27 member 1)
- STAC3 (SH3 and cysteine rich domain 3)
- TNS2 (tensin 2)
- TRPC3 (transient receptor potential cation channel subfamily C member 3)
- TRPC6 (transient receptor potential cation channel subfamily C member 6)
- TRPC7 (transient receptor potential cation channel subfamily C member 7)
- UNC13A (unc-13 homolog A)
- UNC13B (unc-13 homolog B)
- UNC13C (unc-13 homolog C)
- VAV2 (vav guanine nucleotide exchange factor 2)
- VAV3 (vav guanine nucleotide exchange factor 3)
